Organism: Gallus gallus
Source: Gene Ontology annotations
Aspect: biological process
Evidence codes: IEA electronic annotation

Genes annotated directly (1):
- ZFPM1 (zinc finger protein, FOG family member 1): involved in, IEA

GO term: negative regulation of interleukin-4 production
Any process that stops, prevents, or reduces the frequency, rate, or extent of interleukin-4 production.
Identifier: GO:0032713
Synonyms: down regulation of interleukin-4 production; down-regulation of interleukin-4 production; downregulation of interleukin-4 production; negative regulation of IL-4 production
Parent terms: is a negative regulation of cytokine production; is a regulation of interleukin-4 production
Regulates: negatively regulates interleukin-4 production
